TG(20:3(5Z,8Z,11Z)/20:3(5Z,8Z,11Z)/22:1(13Z))
Homo sapiens, Harmonizome dataset HMDB Metabolites of Enzymes

Link: http://www.hmdb.ca/metabolites/HMDB51086
Set type: metabolite
Association: protein-metabolite associations by manual literature curation
Measurement: association by literature curation

Genes (34):
- DGAT2 (diacylglycerol O-acyltransferase 2)
- CES1 (carboxylesterase 1)
- PLB1 (phospholipase B1)
- CEL (carboxyl ester lipase)
- APOA5 (apolipoprotein A5)
- APOA1 (apolipoprotein A1)
- SLC27A1 (solute carrier family 27 member 1)
- LIPC (lipase C, hepatic type)
- MOGAT1 (monoacylglycerol O-acyltransferase 1)
- LIPG (lipase G, endothelial type)
- APOC3 (apolipoprotein C3)
- APOE (apolipoprotein E)
- LIPA (lipase A, lysosomal acid type)
- PNPLA3 (patatin like domain 3, 1-acylglycerol-3-phosphate O-acyltransferase)
- MOGAT3 (monoacylglycerol O-acyltransferase 3)
- LIPE (lipase E, hormone sensitive type)
- MTTP (microsomal triglyceride transfer protein)
- PNLIP (pancreatic lipase)
- PNLIPRP1 (pancreatic lipase related protein 1)
- PNLIPRP2 (pancreatic lipase related protein 2 (gene/pseudogene))
- MOGAT2 (monoacylglycerol O-acyltransferase 2)
- APOB (apolipoprotein B)
- CPT1A (carnitine palmitoyltransferase 1A)
- MGLL (monoglyceride lipase)
- LPL (lipoprotein lipase)
- PNPLA4 (patatin like domain 4, phospholipase and triacylglycerol lipase)
- DGAT1 (diacylglycerol O-acyltransferase 1)
- CETP (cholesteryl ester transfer protein)
- CD36 (CD36 molecule (CD36 blood group))
- P4HB (prolyl 4-hydroxylase subunit beta)
- CPT2 (carnitine palmitoyltransferase 2)
- APOA4 (apolipoprotein A4)
- CPT1B (carnitine palmitoyltransferase 1B)
- LIPF (lipase F, gastric type)
